Disease: long chain 3-hydroxyacyl-CoA dehydrogenase deficiency
Species: Danio rerio
Database: Alliance of Genome Resources disease annotations
Description: A lipid metabolism disorder characterized by early-onset cardiomyopathy, hypoglycemia, neuropathy, and pigmentary retinopathy, and sudden death that has material basis in homozygous or compound heterozygous mutations in the gene encoding long-chain hydroxyacyl-CoA dehydrogenase. The effect of the mutation on enzyme activity results solely from a deficiency in long-chain 3-hydroxyacyl-CoA dehydrogenase.
Identifier: DOID:0061186
Synonyms: deficiency of long-chain 3-hydroxyacyl-coenzyme A dehydrogenase; deficiency of long-chain acyl-CoA dehydrogenase; LCHADD; LCHAD deficiency; LCHAD deficiency with maternal acute fatty liver of pregnancy; long-chain acyl-CoA dehydrogenase deficiency
Parent terms: is a autosomal recessive disease; is a lipid metabolism disorder
Evidence codes: IEA electronic annotation

Associated genes (2):
- hadhaa (hydroxyacyl-CoA dehydrogenase trifunctional multienzyme complex subunit alpha a): implicated via orthology, IEA based on HADHA (Hsa), Hadha (Mmu)
- hadhab (hydroxyacyl-CoA dehydrogenase trifunctional multienzyme complex subunit alpha b): implicated via orthology, IEA based on HADHA (Hsa), Hadha (Mmu)
